ZNF160 (zinc finger protein 160)
Homo sapiens, ChEA3 tissue library, all tissues

Content: genes co-expressed with the factor in samples of this tissue

Co-expressed genes (300):
RPL7P31, UQCRHL, COL6A4P1, KMT2E, COL28A1, ST13P21, GLUD1P6, PLEKHH2, CH17-164J11.1, PTCHD3, RP11-58E21.1, WSB1, AP000357.4, LARS2, RP11-574M7.2, CHD9, SUB1P4, SIRT5, ZNF587, ZNF660, TMEM80, OR7E162P, PXYLP1, FNBP1L, OR4A14P,
HSD3BP5, MTF2, CFAP418, NKTR, FANCF, DRC8, ZC3H11D, ZNF382, TET1, RP11-33B1.1, UNC80, CTC-471F3.5, PDK1, ZNF738, FSIP2, TMEM135, ATAT1, CTD-3006G17.2, PLEKHD1, ZBTB25, FRK, RPAP2, CD200, CBLB, SPATA6L,
MBD5, SENP7, DNM1P34, KIAA1328, GUSBP2, TAS2R64P, GDAP1, ZNF713, PCDHA6, ADAMTSL3, NREP, BNIP3, CYSLTR1, ZNF426, RPS20P22, RP11-111M22.2, ZNF253, USP26, SUMO2P7, ZNF761, RP11-286N22.8, LGSN, FADS6, EFCAB12, FBXL20,
FAM227A, RP11-124L9.2, ZNF737, AC007163.1, SRSF5, ZNF605, RGPD5, RP11-17M15.2, HYCC2, TRO, ZBTB20, SOX5, SRGAP3, PDE6A, RP11-64C12.3, SOX14, RBM5, KANSL1L, SBF2, RP11-646I6.3, ZNF674, ASB3, LRP2BP, KPNA5, HOOK3,
EPYC, MPPED2, CEP95, N4BP2L2, IZUMO2, LINC02210, SLAIN2, ODF2L, CCDC30, ZNF300, ARHGAP28, SCN10A, ATP9B, BRWD1, ZNF791, ZNF714, ZNF85, RP11-307A17.2, ZNF626, OLA1P3, EPC1, RP11-242D8.2, FBXO25, MOAP1, ZNF551,
FRYL, UBN2, XRCC6P1, FOXL2NB, ZNF432, KLHL24, INTU, FGD4, GXYLT2, GK5, EIF3EP2, SPATA31H1, CNOT4, PPP2R3A, ZNF549, ZNF566, MPV17L, TBC1D8B, KRABD2, FGF5, KLHL7, AC008072.1, CCT6A2P, INSL6, NHLH2,
CEP97, ZFP82, PCDHGA8, FZD3, CATSPERG, ZNF627, ZNF431, SOX4, ZNF525, PYY2, ZNF2, MTND1P10, UFSP2, CABP4, ZNF512, DCAF13P2, KCNV1, TCP10L2, MAGED4B, ZNF397, CHD7, AC005176.2, ATF7IP, NSD3, IP6K2,
ZNF529, ZNF699, ZSCAN30, FEZ1, PAAF1, TCAF2, HUNK, VPS13B, PHIP, ZNF347, ZBTB37, RLF, CIBAR1P2, YWHAQP5, GPATCH2L, TMCC1, LINGO2, AC007326.1, SENP5, TUBA1A, BAZ2B, TCF4, CBR4, RP11-252A24.2, AL365202.1,
ZNF486, RRN3P1, AC090505.5, EXD1, ZNF8, LRCH3, LHFPL5, ZNF226, ZNF19, ARL10, ZNF154, ZNF91, ZNF519, ZNF567, AMD1P4, CRMP1, LRIG2, SYNE2, FAM120B, RP5-1000K24.2, BMPR1A, IFT80, PIAS2, ZNF532, CCDC122,
BLOC1S6, RCN2, DDX5, ACOT11, HOMER2P1, CTD-3018O17.6, CTB-50E14.5, RAB3IP, FER, LA16C-431H6.6, MAK, RO60, OR51E1, POU2F1, NANOGP2, ARMCX3, TUT4, PTBP2, ZNF568, ZNF891, FNDC3A, PGK1, HSDL1, ZKSCAN1, RFX3,
CDKL5, MARCHF6, XRN1, FEZF1, RP11-428G5.7, ZNF99, GLP1R, ZNF396, SRGAP2C, FAM110B, SCGB2B2, TMSB15A, GSTA4, TRIM73, LMLN, DNAJC18, MCF2L2, CFAP97D1, ZNF607, DRAXIN, ARID4B, FAM228B, RP11-539G18.1, RUFY2, TRPM6,
ZNF221, TUBB2B, CCDC90B, MLLT10, TBC1D32, RP1-76C18.1, ACTL6B, STKLD1, AP002962.1, ACSM6, ASB18, ZNF570, SULT1B1, TULP4, MACROH2A2, UBXN7, ZNF826P, CYB5R5, TMEM256P2, KIF3A, IGFL4, FGF13, BLCAP, C9orf72, ZNF292
